L-tyrosine:2-oxoglutarate transaminase activity
Dictyostelium discoideum, Gene Ontology annotations

Catalysis of the reaction: L-tyrosine + 2-oxoglutarate = 3-(4-hydroxyphenyl)pyruvate + L-glutamate.

Identifier: GO:0004838
Synonyms: L-tyrosine-2-oxoglutarate transaminase activity; L-tyrosine:2-oxoglutarate aminotransferase activity
Parent terms: is a aromatic-amino-acid:2-oxoglutarate transaminase activity
Aspect: molecular function
Evidence codes: IBA biological aspect of ancestor; IEA electronic annotation; ISS sequence or structural similarity

Genes annotated directly (1):
- tat (tyrosine aminotransferase): enables, IEA; ISS; IBA
